THAP5 (THAP domain containing 5)
Homo sapiens, ChEA3 tissue library, brain

Content: genes co-expressed with the factor in samples of this tissue

Co-expressed genes (300):
RP5-905H7.4, RP11-567B20.1, PRAMEF30P, RP11-325M4.2, RP11-665E10.3, YPEL5P1, USP9YP32, USP9YP7, RP11-222O23.1, CTD-2267G17.2, AC004062.2, KRTAP9-7, RP11-373D7.1, CTD-2230M5.1, ZNF736P2Y, RP11-632K21.6, GS1-466O4.5, RP1-197J16.2, AC010468.3, RP11-586K12.5, AC091069.1, RP11-268G12.2, RP1-43O17.2, RPS29P28, B4GALNT2P1,
RP11-75N20.2, RP11-468N14.4, CTD-2526L21.2, RP11-157E21.3, RP11-485B17.5, RP11-164O23.5, RP11-864G5.8, USP9YP12, RP11-492L8.1, RP4-562D20.2, RP6-166C19.22, PGBD4P6, RP11-341G2.3, REXO1L4P, RP11-313I2.8, KRTAP9-10P, MTND4LP26, RP4-655L22.5, LL22NC03-102D1.16, USP9YP33, LA16C-60G3.5, DASS-397D15.4, RP11-483E23.5, OR5AP1P, SEPTIN14P1,
RP11-428F18.2, RP11-94P11.3, GS1-466O4.2, PNPLA4P1, MTND1P31, RP3-380C13.2, ZYXP1, RP11-378N18.1, AC127391.3, OR7G15P, RP5-1021I20.7, TRAJ9, RP1-249C1.1, RP11-552E4.4, RP11-244C20.2, RP11-790L1.3, RP11-75A5.1, RP11-408E5.8, IGHJ3P, RP11-192B18.1, RP11-483E23.10, RP11-736K12.1, RP11-467N20.6, AC078974.2, RP11-390C19.1,
RP11-448N11.3, ELOCP24, IGKV2-36, CTHRC1P1, RP11-429G17.2, HSFY7P, HSFY8P, SPRR2C, RP3-433G13.1, MTND3P20, RP11-428G5.4, AC006335.10, RP11-564H18.1, RP4-813F11.3, RP4-608O15.3, RP11-303G3.10, RP6-166C19.17, RP6-166C19.20, RAB9AP1, RAB9AP3, CTD-3216D2.4, SEPTIN14P24, RP11-726G23.3, TRBJ2-1, RP11-651H2.1,
RP11-163I18.2, MRPS17P5, IGKV2D-36, MTND1P1, DNAJC19P3, RP1-197O17.3, AC018902.1, MTND2P3, GU182360.3, IGHVIII-5-2, RP13-77O11.12, CTD-2054H24.1, IGLJ4, IGHJ1P, IGLV3-30, RP11-453N3.7, RP11-434J24.3, AC005042.1, AC006499.9, AC008622.1, AC010518.2, AC011380.1, AC012363.1, AC016734.1, AC022210.1,
AC026449.1, AC055866.1, AC063956.1, AC063956.2, AC069499.1, AC073130.2, AC098784.1, AC104581.1, AC105009.1, AL135842.1, AL138751.1, AL158839.1, AL162426.1, AL356135.1, AP001888.1, CH17-184J24.5, CR759815.1, CR847794.1, CT476828.15, CT476828.7, CT476828.8, GU182339.12, GU182339.6, GU182343.5, GU182347.12,
GU182352.6, GU182354.3, GU182354.5, GU182358.3, IGHD1-1, IGHD1-14, IGHD1-20, IGHD1-26, IGHD1-7, IGHD1OR15-1A, IGHD1OR15-1B, IGHD2-15, IGHD2-2, IGHD2-21, IGHD2-8, IGHD3-16, IGHD3-22, IGHD3-3, IGHD3-9, IGHD4-11, IGHD4-17, IGHD4-23, IGHD4-4, IGHD4OR15-4A, IGHD4OR15-4B,
IGHD5-12, IGHD5-18, IGHD5-24, IGHD5-5, IGHD5OR15-5A, IGHD5OR15-5B, IGHD6-13, IGHD6-19, IGHD6-25, IGHD6-6, IGHD7-27, IGHVIII-22-2, MICG, NMTRS-TGA3-1, RP1-66C13.2, RP11-145M9.2, RP11-157B13.10, RP11-324E6.8, RP11-467N20.8, RP4-655C5.7, RP6-166C19.18, RP6-166C19.23, TEX28P1, TEX28P2, TRBD1,
TRDD1, TRDD2, TRDD3, USP9YP24, VN1R105P, WI2-1043J20.1, XXBAC-BCX105G6.11, ZNF736P12Y, IGHD2OR15-2A, IGHD2OR15-2B, GU182353.5, GU182355.5, RP11-586K12.7, KRT18P53, RP11-1437A8.2, AL049872.1, PLCE1P1, ELOCP12, ELOCP6, CT47A6, RP11-395E19.5, RP11-284H12.1, RPL7AP13, TSPY16P, DEFB108A,
RP11-366N18.5, AC007322.5, REXO1L9P, RP11-373F14.1, RP11-147B8.3, TSPY21P, AC006070.12, MTND3P24, RFPL4AP7, RP11-700E23.3, MTND2P25, IGHV3-65, RP11-468N14.3, TSPY18P, TSPY19P, RP11-56L13.6, RP11-726G23.6, ELOCP35, IGHV1OR16-2, LCE3B, CH17-184J24.3, CH17-184J24.4, CH17-220P3.1, CH17-220P3.2, CH17-220P3.3,
IGHV1-14, AC007967.2, IGHVIII-26-1, FABP5P13, PHKG1P4, IGKV3D-31, AC009121.1, RP11-417P24.1, RP11-380N8.6, CDY2B, DAZ3, IGHEP1, AC010141.6, TRAJ25, CRIPTOP1, IGHVII-67-1, IGHVII-65-1, RCC2P2, AC010518.3, HSFY6P, CDY19P, TRAPPC2P5, H2ACP1, LL22NC03-23C6.15, COX6CP18,
RP5-1193P9.2, RP1-169P22.2, IGHVIII-67-3, GU182338.2, RP11-31A23.1, GU182357.5, KRTAP9-11P, RP1-300I2.3, RP11-524L6.3, RP11-467N20.11, RP11-443C10.3, IGKV2-4, AC010655.1, RP13-483F6.2, RP13-324D24.1, AF196972.10, CH17-60O17.6, ELOCP10, ELOCP34, RP11-183E24.1, RP11-413N13.1, RPS27AP14, RP11-539E17.3, MTND1P7, CST2P1
